# lens epithelium

Organism: Sus scrofa
Source: TISSUES (Jensen lab), knowledge channel; confidence from 1 to 5
Aspect: BrendaTissueOBO

Cuboidal epithelium covering the lens.

Genes annotated directly (3):
- KCNJ2 (potassium inwardly rectifying channel subfamily J member 2): confidence 4, UniProtKB-RC
- KCNB1 (potassium voltage-gated channel subfamily B member 1): confidence 4, UniProtKB-RC
- KCNMA1 (potassium calcium-activated channel subfamily M alpha 1): confidence 4, UniProtKB-RC

Identifier: BTO:0001873
Parent terms: is a epithelium; part of lens
